Set: maff
Species: Homo sapiens
Database: Harmonizome dataset GeneRIF Biological Term Annotations
Description: v-maf avian musculoaponeurotic fibrosarcoma oncogene homolog F. The protein encoded by this gene is a basic leucine zipper (bZIP) transcription factor that lacks a transactivation domain. It is known to bind the US-2 DNA element in the promoter of the oxytocin receptor (OTR) gene and most likely heterodimerizes with other leucine zipper-containing proteins to enhance expression of the OTR gene during term pregnancy. The encoded protein can also form homodimers, and since it lacks a transactivation domain, the homodimer may act as a repressor of transcription. This gene may also be involved in the cellular stress response. Multiple transcript variants encoding two different isoforms have been found for this gene. [provided by RefSeq, Jun 2009] (NCBI Entrez Gene Database, 23764)
Set type: biological term
Association: gene-biological term associations from literature-supported statements describing functions of genes
Measurement: association by literature curation

Genes (2):
MAFF, MAFG
